Organism: Caenorhabditis elegans
Source: WormEnrichr library Anatomic Associations WormBase 2018
Set type: genes associated with an anatomical structure

Genes (12):
- ace-2 (Carboxylic ester hydrolase)
- ceh-17 (Homeobox protein ceh-17)
- cfi-1 (AT-rich interactive domain-containing protein cfi-1)
- cho-1 (High-affinity choline transporter 1)
- coq-8 (Atypical kinase coq-8, mitochondrial)
- cwn-1 (Protein Wnt-1)
- efn-2 (Ephrin RBD domain-containing protein)
- mig-1 (Frizzled-4)
- ser-2 (G-protein coupled receptors family 1 profile domain-containing protein;Tyramine receptor Ser-2)
- sra-36 (G_PROTEIN_RECEP_F1_2 domain-containing protein)
- unc-17 (Vesicular acetylcholine transporter unc-17)
- unc-53 (Adapter protein unc-53;Calponin-homology (CH) domain-containing protein)

Gene list: DA8(WBbt:0004858)
